Transcription factor: NKX6-2 (NK6 homeobox 2)
Species: Homo sapiens
Database: ChEA3 tissue library, skin
Content: genes co-expressed with the factor in samples of this tissue

Co-expressed genes (300):
AL353898.1, FRMPD1, AC069542.1, AC012454.4, AL354828.2, AC004953.1, AAMDC, IGHVII-20-3, SERF1A, HMGB1P5, RP11-331G2.6, RP11-270M14.1, SCIMP, FTLP6, PDZD7, TMEM266, TMEM150B, GDF5-AS1, RPL7P41, RPL3P4, AL691477.1, BNIP3P28, AC005086.2, RP11-809N8.5, RP11-347C12.3,
TMEM105, DYDC1, CDH18, CTB-159G17.3, COA8, ATP1A4, ATP5F1EP2, AC093826.1, AC016739.2, LDLRAD2, PNLIPRP1, DIRAS2, NECTIN4-AS1, AC131263.1, CLEC3A, P2RX5-TAX1BP3, MINAR2, AC090154.1, SPATA31A7, ZNF396, RP11-231P20.6, LRMDA, TMEM145, AL645728.1, LTO1,
MYL10, IGHVII-30-43, MRPS17P1, RHBG, AC004824.1, AC004824.2, DNAJC5B, SLC13A5, CCDC142, PCDHGA1, RP11-586D19.1, RP11-58E21.1, KCNJ14, RP5-1198O20.5, AL049794.1, ZNF835, BCL2L15, AC006335.11, HMGB1P39, FAM221B, RP11-390M11.1, HAMP, SLAMF6, NMNAT1, RP11-461G12.2,
CCDC200, CCDC150, IZUMO1, PHKG1, IYD, LRRC36, EIF2S2P4, AC005086.1, IZUMO2, VSIG1, ELOCP33, MTCO1P25, RP11-124D2.7, FGF22, TMIGD2, FGD5P1, CAPN12, CH17-60O17.11, IGHVII-44-2D, AL596220.1, SULT2A1, OLA1P2, RSPH10B2, RP5-859M6.1, ABCC6,
AC007347.1, RP11-551L14.4, ACTG1P9, RP4-701O16.5, MTCO2P2, C16orf95, CABP4, LINC03042, SLC28A2, MGC2752, MTATP6P2, SRARP, AC016142.1, AC104981.1, AL133335.1, MPHOSPH10, PSPN, ZNF713, RPL18AP15, RPL7P23, DSTNP2, AL360294.1, STMND1, AL365202.1, SPACA6,
SLC12A3, AC073657.1, ANKS1B, RP11-209M4.1, CTB-63M22.1, INGX, LIPT1, PSMC1P5, MTND1P10, ZNF90P3, CATIP, CFAP74, SNRNP35, VENTXP4, TTLL10, FRMPD3, IL12RB1, AC009967.3, F2RL3, RP3-499B10.3, TARS3, CTB-159G17.4, SPIRE2, MDS2, RPS6P20,
MTCO1P2, MTND4P35, AC074019.2, CATSPER2, WFDC8, CTD-2521M24.4, ZNF726, ILDR1, HSP90AB7P, AC008759.1, RASL10B, TATDN1, GTF2IP11, ZNF283, PABIR3, ABHD1, ARHGAP42P5, AC010886.2, GARIN2, AC110926.4, IGHVII-23-1, CCDC74BP1, CD22, SIGLEC11, DHRSX,
CPT1C, DALRD3, POLN, FRRS1L, H3P36, CLNK, SEPTIN12, KCNJ11, TBXA2R, RP3-454G6.2, RPL23P11, FANCD2OS, FLACC1, MTND4P30, RP11-346I3.2, NAP1L6P, RAD9A, DHODH, RP11-217O12.1, RP11-2I17.1, LINC00674, RP11-7F17.1, RPS15AP40, HNRNPA1P3, ZNF567,
RP11-480I12.9, TERB1, LY6G5C, DACT3, FUT6, AC010677.5, AC111200.2, PELO, HMGB1P8, CTB-187L3.1, SPACA9, SNX29P2, CYP1A2, SWSAP1, AC107081.1, LGSN, SLC26A8, CHRNB4, GSTT4, RP13-198D9.4, SLC25A34, MTND1P23, GTF2H5, CMB9-22P13.1, CD72,
CLVS1, FLJ42102, VENTX, GP2, ADGRD2, LPO, TMPRSS11BNL, PCBD2, RPL5P11, CNPY2, CTC-281F24.3, RPL12P13, CYP8B1, ZNF3, EXD1, RP11-809N15.3, UBE2Q2P2, ATG10, TBC1D30, SYNE4, C1orf167, PDE4C, AP006285.1, AP006285.2, PDCD6IPP2,
NPAP1P2, HSPA9P1, TADA2A, NIM1K, RP11-36C20.1, RP11-111M22.2, DAND5, ITGAE, SLC36A3, AC092933.4, CTSW, NOTO, AC079922.2, HSCB, RPSAP36, NEXN, TERB2, CMTM7, RP11-492D6.3, ZIM3, TLCD3B, ADAM1B, FBXW10, RP11-77H9.1, AARD,
AC105339.1, ZNF674, C5AR1, PDILT, MTIF3, AL353662.1, DNAJB13, TRPM6, LRRC37A9P, TXNP6, RPL5P8, TTC16, PNLIPP1, ZNF785, TSLIG3C, YWHAEP7, ANKRD62, GIMAP2, SOAT2, TSLIG1, CCL15, SEC14L4, RP11-290L7.5, CDH17, PRAM1
